Organism: Homo sapiens
Source: GenCC gene-disease validity submissions

Genes (1):
- DDX6 (DEAD-box helicase 6): strong (autosomal dominant, Labcorp Genetics (formerly Invitae)) PMID:31422817; strong (autosomal dominant, G2P) PMID:31422817; strong (autosomal dominant, PanelApp Australia) PMID:31422817

Disease: intellectual developmental disorder with impaired language and dysmorphic facies
Identifier: MONDO:0032851
